Organism: Rattus norvegicus
Source: Gene Ontology annotations
Aspect: molecular function
Evidence codes: IEA electronic annotation; ISO sequence orthology

Genes annotated directly (3):
- Polr2a: enables, IEA; ISO
- Tert (telomerase reverse transcriptase): enables, IEA; ISO
- Polr2b: enables, IEA; ISO

GO term: RNA-directed RNA polymerase activity
Catalysis of the reaction: nucleoside triphosphate + RNA(n) = diphosphate + RNA(n+1); uses an RNA template, i.e. the catalysis of RNA-template-directed extension of the 3'-end of an RNA strand by one nucleotide at a time.
Identifier: GO:0003968
Synonyms: RdRP activity; RNA nucleotidyltransferase (RNA-directed) activity; RNA-dependent RNA polymerase activity; RNA-dependent RNA replicase activity; RNA-directed 5'-3' RNA polymerase activity
Parent terms: is a 5'-3' RNA polymerase activity
